plasma membrane (part 2 of 2)
Gallus gallus, Gene Ontology annotations

The membrane surrounding a cell that separates the cell from its external environment. It consists of a phospholipid bilayer and associated proteins.

Identifier: GO:0005886
Synonyms: cell membrane; cellular membrane; cytoplasmic membrane; plasmalemma
Parent terms: is a membrane; part of cell periphery
Child terms with annotated genes: cornified envelope (12); immunological synapse (25); phagocytic cup (15); external side of plasma membrane (255); cytoplasmic side of plasma membrane (106); lateral plasma membrane (40); extrinsic component of plasma membrane (70); leading edge membrane (103); growth cone membrane (8); sarcolemma (81); cell body membrane (10); tetraspanin-enriched microdomain (3); sperm plasma membrane (6); plasma membrane region (787); plasma membrane protein complex (407); apical plasma membrane urothelial plaque (1)
Aspect: cellular component
Further genes annotated only to more specific terms: 423
Evidence codes: EXP inferred from experiment; IBA biological aspect of ancestor; IDA direct assay; IEA electronic annotation; IMP mutant phenotype; ISA sequence alignment; ISO sequence orthology; ISS sequence or structural similarity; NAS non-traceable author statement; TAS traceable author statement

Genes annotated directly: is active in, IBA; IEA | located in, IEA, continued:
HTR6, MC2R, NECTIN1, NPFFR1, NPFFR2, NPY1R, NT5E, P2RY8, PLXNA1, PLXNB2, PTGER2, RGS7, SCNN1B, SCNN1D, SCNN1G, SLC1A4, SLC26A2, SLC29A1, SLC52A3, SLC5A6, SLC6A1, TAAR1, TLR3, TMEM81, TRPA1,
VIPR2, XKR6, XKR7, XKR8

Genes annotated directly: located in, IEA (1108):
FER1L6, P2RX1, FGD5, A0A8V0YWU8, LOC101747821, FNBP1, LOC101749460, HTRA1, A0A8V0ZXA3, MEGF11, ROCK1, ARHGEF18, KCNB2, GNAQ, TTC7B, INPP4A, LYN, C1QBP, SDK1, MESDC2, FAM84B, A0A8V0Y8G2, CHL1, KANSL2, NAPG,
OCRL, A0A8V0YZ20, GPR139, NHERF4, NUMA1, CACHD1, PTPN4, NSF, ITGA3, RFTN1, NEDD4, HCN4, PDZK1P1, CNTFR, PPIP5K1, CDH10, GAPDH, SPIRE1L, RALBP1, CCDC124, RIT2, PRKD1, ITGA1, PAK4, SH3BGRL,
TACR1, GPR132, LRRC26, KCND3, PARD3, OMG, ZDHHC2, PLCH1, CADM3, CDH17, A0A8V1AKK7, CYTIP, CACNG5, SLC23A2, EVC2, JAG2, TTYH1, KCNQ2, PDCD1LG2, C1H3ORF52, CXCRL, NOS3, KCNB1, PPFIBP1, DSC1,
GNG10, GOPC, PLCG1, LOC121110778, ABCA8, PIK3CG, SMPDL3B, LTAP1, C6orf89, SLC9A1, XCR1, NTN4L, HTR2C, NLRC3, LOC101748543, SGCD, A0A8V0Y3R5, CDH20, OBSL1, SPG11, CDH8, CLIC4, GPSM1, LOC121106949, CABP7,
A0A8V0YGJ0, INSC, SDK2, TACR3, KCNA1, YOD1, CD274, ITGB1BP1, PLXNC1, RAB28, CLIC6, MVB12B, ITPRIP, GAS8, ENPP4, PTPRC, DAB2, LRRC55, PIEZO1, OGT, PLCG2, CDK5R2, GDF5, FASLG, CCDC25,
LYPLA1, PPP2CA, F2RL1, RGS6, LOC107050560, TMEM87B, PLEKHN1, PERPA, DRD1, RUSC2, NRG1, HARBI1, KCNH7, SYNJ2, SDC2, REG4A, A0A8V0Y4N7, SCN4A, ENOX1, KCNG4, CD8A, DAG1, BCL2L10, YRDC, CD86,
CYBA, MAP1B, EREG, SLC2A13, AMIGO2, DIAPH3, ARHGAP35, SCN9A, GJD4, ANK2, CSNK1D, VTCN1, RGS7BP, CXCR5, A0A8V0Z0Z1, MAP3K7, SCARB1, ITGA4, FLRT1, DST, YLEC44, SNF8, SELP, NMT2, CPLX3,
CD36, LOC107049666, CNTN5, ACSL5, CNR1, SLC12A5, A0A8V0X6W0, GJA5, YLEC48, ABCC9, A0A8V0Y8Q6, LOC101748756, ITGB5, HSPA5, ADAM8, NOX4, CAPN9, A0A8V0ZBQ3, NKAIN2, CGAS, CTNNA1, DNAJC5, LRP6, SLC44A3, CEMIP,
NME2, OSBPL3, ABHD6, FAT1, AAMP, YIPF3, PIGN, RNF146, NKD1, MAGI2, SERINC5, MIGA2, PTRF, TMEM59, ABCB1LA, PERPB, EFR3A, GPC4, KCNS2, EDA, PICK1, TNFSF10, GPR26, PTPN13, LOC107049146,
DIP2A, A0A8V0Z6S0, LOC107049090, STOML2, TMEM74, VANGL1, LOC124417056, CCR4, SLC9A3R2, ARHGAP45, GPR63, RAB22A, CYLD, PLCG1L, A0A8V0ZVG0, FLNB, ATP6V1C1, LOC121113333, XKRX, PKD2L2, ENTPD6, CAPRIN2, VCAM1, A0A8V0YC00, GPD1L,
RBM44, ATP6V1D, ENOX2, NRROS, CDC42BPB, RELT, ABCA5, MGST2, SGCB, GHRHR-LR, TSPAN13, AP2A2, ATP6V1G3, CHMP3, LRP2, DLG2, CDH18, CD247, SLCO4A1, YLEC53, LOC415478, FAM129B, RALGPS1, LOC107050103, CLCN5,
A0A8V0XTP1, CCR2, GJB5, GLO1, FADD, GNG11, GNG4, SYNDIG1, A0A8V0YZX3, SH3TC2, LRRN4, A0A8V0YVX2, LPXN, ANKIB1, SNTG2, PI4KA, NEU3, HTR2A, LEPR, GPC2, A0A8V0Y912, CCDC93, NRG2, KCNAB2, LRRC52,
GLRA4, HDAC11, ABCA1, TMPRSS5, XKR9, A0A8V0YH40, GRK5, HHLA2, GPAM, SLC12A4, SELE, SNTB2, A0A8V0YA68, KCNG1, AP2S1, GABBR2, ABCB6, KIAA0319L, DLG1, GPR78, ANTXR1, LOC414835, GNB5, COL25A1, PRKCD,
TMEM8B, EXOC6, ABCB1, LOC100857817, SCN11A, ANO5, RHBDF2, FXYD6, PTPRU, MCOLN3, LOC428867, YLEC50, ATG3, WWP1, ZP2, LOC107051449, MFAP3L, MARCHF2, RPSA2, PRKCQ, GNB1, TSPAN17, SLC34A2, CHMP2A, SDE2,
SLC17A8, C2H8ORF46, C1orf228, PRKAR2B, IL12RB1, RC3H1, LOC107049168, LOC101748538, SRGAP2, APOLD1, SLC23A1, PMP22, RELL2, JPH3, PSKH1, LOC430496, LIPE, ZP1, NSMF, SGCG, TENM4, DFNA5, SWAP70, A0A8V0ZI85, MEP1B,
LOC107053306, RRP12, LOC107053324, MYLK, OLFM4, A0A8V0Y376, UBQLN1, DOK2, GJA9, MIEN1, BSND, PTPRT, LPAR5, KCNJ15, SLC45A4, MYOF, SGIP1, DAGLA, CAPN8, SLC17A5, SCN1B, ADI1, DPP6, DBNL, SMPD3,
RASD1, GPC1, SLC44A5, SLC30A1, ARHGEF11, PLCH2, VHL, ITGA2, A0A8V0Y9R8, NPY5R, GNGT2, TECTA, VPS37B, BRCA1, VPS4A, NUDT16L1, KCNA6, A0A8V0YZX2, CFAP410, CDH3, TMEM132A, A0A8V0ZUE7, A0A8V0XBJ8, A0A8V0Y9A5, CPO,
ABCB11, CHRNB1, GNG7, A0A8V0YZN7, CCR5, ARRDC1, CYBRD1, SLC2A8, HTR2B, LOC101750560, MFRP, PGAP6, A0A8V0YFA7, A0A8V0YZA1, PLCE1, NMT1, KCNC1, COX16, FERMT2, STAB1, LRRC15, AJAP1, AR, CD180, PTPRE,
GLDN, CD80, GRAMD2, FMN2, SLC2A12, LAMTOR1, LIMS1, SOCS7, ARHGAP5, EVI2A, LAPTM5, NUMB, HSP90B1, C5AR1, LOC121110775, SORCS3, GPC5, MMP17, TNFRSF11A, CXCR4, MAPT, PHKB, CASP8, KCNIP2, NBEA,
TM2D3, MTSS1L, FASN, PTPRD, GRK2, BLEC3, EEF1A1, VPS36, BASP1, ATP6V1G1, KCNE5, DNAJC1, IGSF5, LOC101749023, AKTIP, GTSE1, ABHD2, CPNE2, SGCZ, S100A6, CACNA1F, PPP1R16B, FAM107A, NTNG1, PROM1,
ITGA8, KCNS3, STAP2, GJA10, HTR1B, A0A8V0YXB0, S1PR3, CSPG4, DOC2B, LOC121113331, CD14, ZP3L2, PDE4D, B4GALT1, PTPRA, GJC2, TPBG, RHPN2, CUBN, CACNA1D, JAG1, IL2RB, CLNS1A, XRN1, LOC101751752,
GNAO1, RARA, CDH4, RCC2, TMEM120A, TMIGD1, RELN, TRPM3, CD99L2, A0A8V0X7R9, NF1, USP6NL, SCN8A, RAB9B, SLCO4C1, TMCO3, TMEM98, ITGB8, XK, CLDN18, TECTB, AAK1, CDH6, PACC1, NIPA2,
DNER, DHRS3, STOML3, KCNMB2, KCNV1, RGS1, TAX1BP3, CHMP7, KCNC4, ATP1B1, ANXA13, PLXDC1, APC2, BLEC1, ENTREP1, ASPH, RASL10B, ARPC2, TNFSF11, TMPRSS7, SCAMP5, STAB2, NCKAP1L, COL17A1, ARHGAP19,
KCTD12, SLC34A1, CAPN11, SLC30A10, PSMC5, ARHGAP22, RAPGEF2, CELSR3, SLC12A1, MACF1, CCR8L, PHKA1, MAP2K1, DNAJC9, KLB, MOSPD2, SGCE, ADAM23, NOTCH2, SMAGP, CDH12, LOC121106448, PTPRZ1, CTNNB1, PSEN2,
ZBTB33, USP8, GSDMA, PDAP1, A0A8V0ZPL7, TAS2R40, A0A8V0Y409, DMD, MSLN, SERINC1, APCDD1L, RIMBP2, MAGI3, PHKA2, LAPTM4B, TRAM2, PKHD1, TRAT1, CPTP, GNAS, SLC12A7, LIFR, MCF2, LOC121113232, CCR9,
CACNA1G, CD226, FURIN, DRD3, C1QTNF1, CD164, CX3CR1, A0A8V0YZ36, LOC121113234, PRKCH, CNNM1, ADAM11, GLRA2, JMJD6, SPIRE2, PECAM1, GNA11, EPB41L5, KCNS1, DCT, TSTD1, SCN2A, TMEM106B, TMEM97, LPAR1,
SULF1, NECAP1, CATIP, MAGI1, A0A8V0ZRK3, LRRC8C, HMGCS1, KCNQ1, RAB19, NKAIN4, PCDHGC5, SPIRE1, SLCO1B3, BOC, MDGA2, GPSM2, MADD, AMN, YLEC8, SPRED2, CMTM6, THSD1, RAB11FIP1, NKTR, CEMIP2,
KCNQ5, PKD2L1, TTC17, A0A8V0X4T0, REEP2, FHL1, PIGY, LOC121106480, SLCO2B1, PRKCE, RACGAP1, FAS, PLIN2, TMEM8C, NID2, ATP6V1A, CD74, ENG, ESR1, ITCH, LYPD6B, KCNE1, IL23R, LIPI, CSPG5,
A0A8V0Y9Q6, ORAI2, MUC13, TM9SF2L, PLCB4, KCNMB4, GPC6, RAB11FIP2, MIB2, DCHS1, COG3, CDH15, JUP, PNPLA2, A0A8V0X4K5, C2CD2L, PTP4A3, FARP1, LOC420294, A0A8V0XU73, SH2D6, CFLAR, HEG1, NISCH, ZNRF2,
ESYT1, CACNG3, SPRN, PICALML, NKAIN3, SYNE2, SLC6A17, FGF10, HCN3, A0A8V0X6W5, MYH11, ZDHHC22, CYTH3, TMEM117, HCN2, LRP5, A0A8V0YBQ5, GSK3A, PAK1, CIB1, CHMP4C, IDE, MYO10, PRKCA, GAB2,
C1orf116, CACNA1S, TMEM47, PPIL2, SEPTIN2, PKDREJ, PPP3R1, GSN, KCNA3, GFRAL, A0A8V0XAB8, LPP, GNG5, SULF2, A0A8V0YA27, A0A8V0Y9Z0, GOT2, CALN1, SMURF2, SSPN, SMPD1, SLCO1B1, CHMP1B, A0A8V0ZJ05, A0A8V0Z0H2,
ERRFI1, NRG4, PDPK1, PTGER3, YWHAH, CPD, GYPC, GPR156, YLEC17, NDRG1, A0A8V0Z6X7, TMPRSS2, GPR143, OR52B2L, A0A8V0Z212, LIMS2, PRKCZ, PICALM, ALDH7A1, ESYT3, CRK, CACNA1H, CAPN2, DYSF, SCN3A,
GAPVD1, A0A8V0XS33, A0A8V0Y9J7, CACNA1I, FRAS1, TBC1D10A, ABCB5, CDH23, CLRN1, APPL2, A0A8V0XA14, WDPCP, CAP2, P4HB, ROCK2, PRKCDBP, A0A8V0YBZ8, KCNV2, KCND2, ADGRL2, STX18, PRKAR2A, PDZD2, SIPA1L1, MURC,
KCNG3, ARHGEF7, ITGB4, NEU4, LOC121113327, GNA14, GJB6, PDE6C, SPAM1, MME, TLCD3A, BLK, CDHR3, LRP4, KL, SLCO3A1, ADAM12, SNX11, ATP5O, RALB, SNAP91, ADGRV1, RFTN2, TRABD2A, A0A8V1A3Y8,
NCEH1, B2M, CAV2, HSPD1, YKT6, CDC42SE2, RASD2, SCN3B, ACSBG1, LMAN2, A0A8V0ZI40, LNPEP, VSTM4, LRIG3, PTPRK, RASAL3, CFC1, XPNPEP2, SCN1A, TNFRSF18, FRS2, SCN5A, MLKL, MAPK8IP1, HRH2,
ABRA, LOC428702, PPP1R19B, AQP9, HHIP, SVIL, VDAC1, CDH22, PODXL2, CDH1, FZD10, AKAP5, VAPA, TRADD, CGN, PAIP1, C8A, ANK3, NTNG2, PRR7, ACTL6A, DGKQ, EPB42, SLCO5A1, GAS1,
PSENEN, EIF2B1, CYBB, MARVELD2, XPC, TNFRSF13B, CAPN1, CHST4, KANK1, WLS, A0A8V0XYT9, SLCO1C1, CLIC5, BAG4, DLG3, A0A8V0Z7M0, ZNF804A, DOCK8, FAIM2, PARD6A, CLIC3, CD40, CDK14, LRFN2, KCNQ4,
A0A8V0XSJ3, CAV3, GPR146, DSG2, GNG12, ALKAL2, SERINC3, PPP2R5A, NTN4, PTP4A2, TMEFF1, IL1RAPL1, MAP3K12, KCNF1, USP14, SYN2, SLC40A1, CAMK1G, SCEL, SCRIB, ESYT2, YLEC12, CLIC2, GLUL, LYPD6,
VSIG1, PALM2AKAP2, YLEC62, FLRT2, ITGB3, CADM2, KCNIP1, GH, STXBP5, ENO2, RGS8, TULP1, FGF13, IL6ST, LRP1, CCDC88A, TENM3, PDYN, TSPOAP1, HYAL2, KCNQ3, CAPNS2, PPP6R3, SMURF1, MIF,
POLE, APBB1, DOK3, CDH9, DHH, RAB39A, STBD1, MELK, PRKD3, SLCO1A2, NHSL3, PTPN3, PARVB, ABCA9, PTPRG, PLEKHH2, CASKIN2, MFSD5, CHMP5, FAM126B, KRAS, PDE9A, A0A8V0YZS7, A0A8V0YZP4, ELAPOR2,
OSGIN1, A0A8V1AG44, TREM2, RHOF, KCNIP4, CACNG2, TERT, DAB2IP, PARVG, ACKR4, CD109, NCAM2, RAB3B, SLC8A1, LOC112533425, CISH, CDH19, SORT1, CASP18, LOC121106473, NCF1C, ASH2L, ADGRL4, GNAI3, ZDHHC4,
ARHGEF26, YLEC46, DSG4, MTMR1, LOC417937, STK32A, BTC, MMP2, SERINC2, CLCN3, CSMD3, PHLDB2, GRB7, IL31RA, DNAJB4, A0A8V0YTA4, IGDCC4, A0A8V0XE51, KCNE2, PIGU, A0A8V0ZVA9, ARHGAP10, NAALAD2, EPRS, CUL3,
DYNC2H1, TACR2, MTM1, RAB39B, LIPH, TXNDC11, TRAIP, TRAF6, CALCRL, WASHC2C, FMNL1, SLC6A20, HCN1, CSF3R, NRG3, TNFAIP8L3, TMEM147, A0A8V1A410, CDK5R1, CRCP, A0A8V0Y087, CALD1, NEGR1, DCUN1D3, RGS13,
A0A8V0Y9G2, A0A8V0YC21, EXOC6B, ITGB6, KCNU1, DAPK1, CAP1, ICOS, TBC1D30, NLN, GJC3, AKAP19, VIL1, CRYAB, DVL1, VSTM5, UBL3, LOC124416945, ABCA3, LOC107049158, LANCL1, CNTN3, GJA4, GJB2, SLCO2A1,
LGSN, LRFN3, PCSK9, ATP5B, CCNY, JADE1, TAP1, HTR1A

Genes annotated directly: located in, IEA; ISS (38):
ADA ATP1A1 ATP1B3 CACNA1C CAPN3 CAV1 CD3E CDH13 CDH5 DIO3 FZD9 GFRA1 GFRA2 GFRA4 GHR GJA1 GPHN ITGA6 KCNMA1 LYSMD3 MAGT1 MFSD13A PARK7 PHB2 PIK3R5
PODXL PSEN1 PTPRJ RP2 RPE65 SHH SLC39A9 SORL1 SPPL2C STK10 TAOK3 THY1 YAP1

Genes annotated directly: is active in, IBA (660):
SYTL3, PLP2, TLR21, ROR2, A0A8V0ZX00, PRPH2, ILDR1, MYO1H, SLC22A1, OPNP, VAMP3, A0A8V0XLQ5, TRIM23, AXIN2, ADAM20L, ARHGAP15, RASGRF2, MAL, LRRN3, A0A8V0XCP8, LOC114977882, DYTN, LAMP3, DOCK3, OSBPL2,
SCTR, CORO2A, MFSD10, CHIRL2, TLR15, RAC2, SLC16A4, PLS3, A0A8V0Z118, TSKU, A0A8V0X6M9, SLC2A11L5, REPS2, SEMA3F, TSPAN7, CD99, SLC31A2, CABP2, AMOTL1, CHIR3A1, TRPM5, SEMA6C, SLC9A4, A0A8V0XKU8, A0A8V0YNX7,
LOC101749834, CHIR3A4, SLC39A12, TSPAN3, CHIR6A6, SNAP29, SIDT1, EPN2, DPEP2, SHC4, RGL4, SLC13A2, NOX5, ATP8B3, WIPF3, LOC769174, LOC771085, SEMA5B, CHIR1AB14, ELFN2, LRRN2, AMOT, ECE2, GP5, VAMP2,
RAPGEF5, LOC100857333, PDZD11, A0A8V0XQQ7, ESAM, SLC5A9, CNTNAP2, CDC42EP4, LOC107049971, AQP12A, CP, LHFPL3, A0A8V0XIC5, ACVR2B, A0A8V0XSB1, CHIR3A3, A0A8V0XVF3, SLC4A11, LOC112531260, CHIR6A5, PLCD1, SH2B3, A0A8V0XKI9, INSRR, SLC4A9,
GRIA4, CORO7, TSPAN8, SLC22A13L, TMPRSS9, A0A8V0XN96, LOC101748755, CNGA2, LHFPL4, PLCD4, GPRC5A, SCUBE2, A0A8V0XM44, A0A8V0XP72, KCNK5, FCHSD1, A0A8V0XS09, TPBGL, RRH, CHIR2AB4, ADAM9, CNGA4, A0A8V0X2K2, A0A8V0XVX2, PRPH,
A0A8V0Y343, MARVELD3L, OPN1SW, DCBLD1, IL20RB, ACPP, RAPGEF1, CABP1, ACBD6, VSIR, LOC107050638, A0A8V0XMU8, LINGO3, LIMD2, ATP2C1, APBA3, SLC26A1, A0A8V0XNY1, OSBP2, ABCC10, A0A8V0XHN4, ANXA7, CHIR-IG1-5, SLC22A23, SIGIRR,
NRXN1, SYT9, CPNE8, ITSN2, IL1R1, GPM6A, GABRA3, Q9PWA3, TPPNR1L, TMEM119, A0A8V0X4S3, LRRC4C, LRRC17, SHC3, RAB20, A0A8V1AAM6, GABRR2, PLS1, PIK3CD, LOC429348, GABRP, CHIR3B3, A0A8V0XNY5, A0A8V0Z7J9, MPP2,
CHIR3B5, TLR16, LMBR1, SH3BP1, OPN2SW, SYT8, STEAP3, GARNL3, CHIR1AB18, ECEL1, SLC16A8, SPTAN1, CHIR6B2, CHIR3B14, CORO2B, TMEM130, CHIR1AB2, ADGRA1, IL10RA, LOC107049761, CHIR1AB22, CUPIN1B, RHOG2, SEMA3A, LRRTM2,
LOC771545, CD300LG, SOS2, A0A8V0XW37, LOC107050775, SLC6A11, A0A8V0XMW1, RASGRF1, BAIAP2L2, KCNK15, FOLR1, SPTB, ATP9B, A0A8V1AA90, PRICKLE4, CSNK1G1, CUPIN1A, ARL11, SVOP, KEL, ACVR1C, IFT27, SLC5A11, KCNJ5, PDZD7,
IFNLR1, ASAP3, DUOX1, SEMA3E, A0A8V0XQJ5, CALHM6, FAM155B, LOC100859549, IL1RAPL2, OPN1MSW, RNF215, XG, SLC39A5, A0A8V0XL17, ITPR1, TLR17, LRRC3C, RGS9, MPP7, TNFRSF19, MATK, GABRR3, MYO1E, SPTBN2, ARF3,
A0A8V0XQY5, A0A8V0ZCC3, SLC16A14, OPN1LW, EPB41L1, A0A8V0ZJZ3, CHIRL12, CSPG4B, ITFG1, PLPPR3, APBA1, SNX18, OPN4-1, TSPAN19, PTPN7, MPDZ, SLC6A12, A0A8V0X546, ASAP1, LOC112531231, A0A8V0X752, RAB8B, EGFLAM, LOC771876, SIRPA,
UNC13A, USH1C, GSG1, COBL, SNX33, CA12, IL10RB, AGTRAP, FFAR2L7, LOC101747860, FNDC4, ABR, CNTNAP1, A0A8V0X777, ADAM32L1, IL18R1, DOCK2B, ANXA11, PIP4K2C, LOC415414, A0A8V0ZRN8, LRP1B, CHIR2AB3, CHIR3B7, PIP4P1,
LOC428322, ATP10B, RRAD, A0A8V1A4K2, NRP2, PLD1, SLC22A4, CPN2, SHC2, GRAP2, DGKG, CNTNAP5, SEMA3C, SLC10A2, CORO6, CA14, GRTP1, LOC101750889, KCNJ3, ACVRL1, TSPAN10, UPK3A, AOC3, CHAD, BIN2,
A0A8V0Z941, CLCN4, MX1, GAS7, LOC107055115, PLEKHG5, A0A8V0XMI8, CHIR3B8, A0A8V0XNQ8, PLSCR5, TMEM116, FLT3, GUCY2D, CHIR4AB1, ATP7B, A0A8V1AB59, ABL1, LOC428244, GABRA4, A0A8V0XNV4, SPTBN5, LLGL1, A0A8V0XS98, TLR5, ADAM20,
LOC101748775, SYTL5, WHRN, A0A8V0X4X5, IL1R2, CHIR2A13, LOC428541, CNGA3, ANXA6, IRS4, CCDC141, LOC428967, SYT7, GRIA2, ASIC1L, CHIR3B10, PIK3C2G, CNTNAP4, CGTL, RND2, FRK, SYT10, TSPAN6, MYCBP2, ARL14,
HMCN1, AMOTL2, ABHD17C, RAP1GAP1, ARHGAP12, ADGRF4, STX17, A0A8V0XQE7, GRIK4, SH3D19, ACTN4, PMEL, RAP1GAP3, LOC101747868, F3, ADGRA3, LOC121111544, A0A8V0X3M9, LOC419242, ACSL3, RND3, ELFN1, BIN1, VLDLR, SLC9A2,
MAL2, A0A8V0XRZ0, SLC2A9L, CHIRL15, VAPB, LOC121108149, RASGRP3, GALR2, A0A8V0ZER3, DEPTOR, CHIR3B1, A0A8V0XN90, ADAM9L, LY75, LOC421965, ARHGAP44, GGT5, A0A8V0XJ88, ENTPD2L, A0A8V1A3J2, GPRIN3, LLGL2, GPRIN2, ABHD13, SLC9A8,
A0A8V0X9M2, IGSF1, A0A8V0X3V8, SEMA3B, LOC107049953, A0A8V0XIN9, A0A8V0XS59, ARHGAP27, A0A8V0XND3, LOC419584, RBP, A0A8V0XKN6, A0A8V0XSI1, FNDC5, FOLR3, CRB2, A0A8V0XQT2, A0A8V0X714, SLC5A3, PTK6, FRMD1, SLC16A13, EPS8L2, A0A8V1ALH1, A0A8V0XGL5,
SLC22A13, SLC30A3, GR42L6, LOC422308, LOC112530906, HEPH, STIM1, A0A8V0XSW7, MFSD12, PALLD, A0A8V0YDX6, LRRTM4, ANXA10, DNM3, CMTM7, GRAPL, ACSL4, TGFBR2L, TPRA1, A0A8V0XMS2, ANTXRL, ATP6V1B2, MPZL3, CSNK1G2, LOC431640,
SPINT1, PRLHR, C15orf62, KCNK4, VAMP7, AQP8, A0A8V0XR74, HOMER3, SEMA7A, A0A8V0X8M6, GALR3, ABCC13, IL17RD, A0A8V1AJP1, LIMA1, OPN5L1, IRAK2, STAU2, CHIR6B1, A0A8V0XU54, LRP13, CLINT1, LOC121108808, IGF2R, KCNN2,
CHIR2AB2, CMTM4, PREX1, RHOBTB1, A0A8V0XUP6, IFITM10, DDEFL1, PTPN5, DOCK2, SEMA3G, NEXN, ATP8B4, MMEL1, RASGEF1A, MYO1A, MCHR2, CMTM8, BLEC2, A0A8V0XQV0, ENTPD8L2, AMPH, DTNBP1, TBC1D2, NRXN3, CPNE9,
ADAM32L2, A0A8V1A154, ITK, IGFALS, OPN5L2, ADAM32, ATP2C2, RAPGEFL1, GALR1, SEMA5A, IL1RAP, KCNJ4, TNFRSF1B, SYT1, RAB26, MYO1F, NOS2, SLC29A3, LRRTM1, CHIR1AB17, REM1, PLCD3, A0A8V0XG42, CD5, A0A8V0XQB0,
PATJ, SLC5A10, HSPG2, LOC100859837, LOC429785, OSCP1, SLC1A7, LOC112533511, RAB40B, SLC7A9, TRIL, SPG20, A0A8V0XRC3, SLC4A5, NPY7R, SEMA4G, LOC121106432, HMOX1, ALDH3B1, RAB3GAP2, SYT15, IFNGR2, GRIA1, A0A8V0XM12, LOC121108657,
LRRC3B, SLC16A5, PRPH2L, VSIG10, A0A8V0XGV9, ACAP1, SLC5A8, CHIR1B1, A0A8V0YQG7, A0A8V0X4Z1, PRICKLE1, TLR2B, SYT17, RHOA, SEMA3DL, AJM1, EHBP1L1, ATP11B, IL18RAP, GABRD, KCNH5, ADAP1L, ACAP3, APBA2, A0A8V0XIY4,
A0A8V0XJJ2, ABCG2, ABCG8, LOC101750948, KRABZFP, ARF4, TBC1D24L, ALDH3B2, LRP3, LOC418355, SLC13A4, SLC6A8, A0A8V0XCV0, SLC38A4, LOC121107291, A0A8V0XGJ2, LOC431250, SLC6A14, RGL1, CHIRL11, FES, TMEM278, TLCD2, LOC427665, SGMS1,
LOC100857335, SLC15A2, STXBP1, VAMP1, LOC424998, KCNN1, SLC6A19, GGT7, A0A8V0XQP1, A0A8V0XNK9, RYK, ABL2, FRMD8, SYT6, ST14, CALHM4, ARF1, SEMA3D, LINGO2, KCNJ8, IL22RA2, IFNGR1, OSBP, HEPHL1, MPP4,
CHIR6A8, SLC22A31, SLC13A1, LOC418303, LOC421441, ADGRD2, LOC107056274, LOC428094, MRC2, LRRTM3

Genes annotated directly: is active in, IBA | located in, IEA; ISS (56):
CHRNA1, FSHR, CSK, NTRK1, VIM, AMER2, KCNJ2, ACAP2, MC1R, RELL1, LAMP2, SLC41A2, PI4K2B, RHO, SLC24A1, ANPEP, EPHA3, AXIN1, FZD7, SCNN1A, MUSK, EPHB1, KCNH6, CHRNA2, ITM2B,
MPZ, SLC24A2, FZD1, PLP1, FZD6, EPHB3, CHRNA9, HVCN1, SEMA4D, MYO1G, CHP1, TRHR, SLC4A1, NFASC, KCNT1, GABRB3, ABCC1, FYN, CHRNA5, APCDD1, DSCAML1, FGFR1, PIP4K2A, ENTPD2, SMO,
ADCY9, CRHR1, PACSIN2, SLC16A9, CHRNA4, LY6E

Genes annotated directly: is active in, IEA | located in, IEA (17):
SLC12A3 ABCC5 CACNA2D1 MTOR OSMR CD79B ITGB2 PRKCB A0A8V0YGL6 JOSD1 SLC12A2 TATDN3 NOD1 FLVCR2 GPR4 LOC395944 PEAR1

Genes annotated directly: is active in, IBA; IEA (12):
A0A8V1A1B4, ADGRG2, ADGRG5, ASIC5, CBLB, HTR3A, IL20RA, NINJ1, NINJ2, RIC8B, SLC26A9, STX11

Genes annotated directly: is active in, IEA (25):
A0A8V0ZCX9 ABCA2 AP2B1 BMP2 CACFD1 CD59 CLU ENPP3 EXTL3 GCG GDPD4 GNAZ GPR158 INHA INHBA ITGA2B LARGE1 MPL PDK1 PGR PTPN6 SDC1 SLC35F2 TMEM163 TMEM43

Genes annotated directly: colocalizes with, IEA (8):
- PTPN2 (protein tyrosine phosphatase non-receptor type 2)
- RASAL1 (RAS protein activator like 1)
- PDXP (pyridoxal phosphatase)
- WWOX (WW domain containing oxidoreductase)
- KIF14 (kinesin family member 14)
- YWHAE (tyrosine 3-monooxygenase/tryptophan 5-monooxygenase activation protein epsilon)
- UCHL1 (ubiquitin C-terminal hydrolase L1)
- CHMP2B (charged multivesicular body protein 2B)

Genes annotated directly: is active in, IBA | located in, ISS; IEA (33):
ABHD17B, ACE, ACTN1, AGTR1, ARF6, ATP1A2, ATP1A3, AVPR2C, CA2, CDC42, CHRNA10, CHRNB2, CHRNB3, FAM126A, GABRA1, GABRA6, GABRG2, KCNJ12, KITLG, LHFPL5, LRP8, MAPKAP1, MIP, NRAS, PIP5K1B,
RAB5B, RAB5C, RAB8A, SLC10A7, SLC35G2, SNAP25, TESC, TSPAN12

Genes annotated directly: is active in, IBA | located in, TAS; IEA (4):
- RGMA (repulsive guidance molecule family member a)
- CNTN1 (contactin 1)
- SYK (spleen associated tyrosine kinase)
- L1CAM (L1 cell adhesion molecule)

Genes annotated directly: located in, TAS; IEA (4):
PIK3AP1, NCAM1, LY96, ITGAV

Genes annotated directly: is active in, IBA; IEA | located in, IEA; ISS (6):
- ALPL (alkaline phosphatase, biomineralization associated)
- CHRM3 (cholinergic receptor muscarinic 3)
- CHRNB4 (cholinergic receptor nicotinic beta 4 subunit)
- HAS2 (hyaluronan synthase 2)
- HAS3 (hyaluronan synthase 3)
- SLC46A1 (solute carrier family 46 member 1)

Genes annotated directly: is active in, IBA | located in, TAS; IEA; ISS (4):
EPHA4 EPHB2 SLC2A14 SLC2A2

Genes annotated directly: located in, IEA; ISS | is active in, IBA (5):
PDGFRA, UNC5C, ATP2B1, SLC38A2, BTK

Genes annotated directly: located in, ISS (6):
- PXN (paxillin)
- ACTG1L (actin gamma 1 like)
- FLCN (folliculin)
- SDC3 (syndecan 3)
- STAT3 (signal transducer and activator of transcription 3)
- ACTG1 (actin gamma 1)

Genes annotated directly: located in, ISS; IEA (35):
- AIFM2 (apoptosis inducing factor, mitochondria associated 2)
- AP2M1 (adaptor related protein complex 2 mu 1 subunit)
- BFSP1 (beaded filament structural protein 1)
- CACNA1A
- CD40LG (CD40 ligand)
- CKB (creatine kinase B)
- DIO1 (deiodinase, iodothyronine type I)
- DSCAM (DS cell adhesion molecule)
- DSTYK (dual serine/threonine and tyrosine protein kinase)
- EPGN (epithelial mitogen)
- FLRT3 (fibronectin leucine rich transmembrane protein 3)
- GJA3 (gap junction protein alpha 3)
- GNAI2 (G protein subunit alpha i2)
- HSPA8 (heat shock protein family A (Hsp70) member 8)
- IHH (indian hedgehog)
- ILK (integrin linked kinase)
- KCNAB1 (potassium voltage-gated channel subfamily A member regulatory beta subunit 1)
- KCNG2 (potassium voltage-gated channel modifier subfamily G member 2)
- LITAF (lipopolysaccharide induced TNF factor)
- LMBRD2 (LMBR1 domain containing 2)
- LPL (lipoprotein lipase)
- MAEA (macrophage erythroblast attacher, E3 ubiquitin ligase)
- MAPRE1 (microtubule associated protein RP/EB family member 1)
- MBLAC2 (metallo-beta-lactamase domain containing 2)
- MXRA8 (matrix remodeling associated 8)
- NCS1 (neuronal calcium sensor 1)
- OCLN (occludin)
- PDCD10 (programmed cell death 10)
- PHB (prohibitin)
- PRKAR1A (protein kinase cAMP-dependent type I regulatory subunit alpha)
- RAB11A (RAB11A, member RAS oncogene family)
- RACK1 (receptor for activated C kinase 1)
- RAF1 (Raf-1 proto-oncogene, serine/threonine kinase)
- SUMO1 (small ubiquitin-like modifier 1)
- TSC22D1 (TSC22 domain family member 1)

Shown not to apply (1):
- MCOLN2 (mucolipin 2): is active in, IBA
